# negative regulation of endodermal cell fate specification

Organism: Sus scrofa
Source: Gene Ontology annotations
Aspect: biological process
Evidence codes: IEA electronic annotation

Any process that restricts, stops or prevents a cell from specifying into an endoderm cell.

Genes annotated directly (1):
- MESP1 (mesoderm posterior bHLH transcription factor 1): involved in, IEA

Identifier: GO:0042664
Synonyms: down regulation of endodermal cell fate specification; down-regulation of endodermal cell fate specification; downregulation of endodermal cell fate specification; negative regulation of endoderm cell fate specification; suppression of endoderm cell fate; suppression of endodermal cell fate
Parent terms: is a negative regulation of cell fate specification; is a regulation of endodermal cell fate specification; is a negative regulation of endodermal cell differentiation
Regulates: negatively regulates endodermal cell fate specification
